positive regulation of gliogenesis
Homo sapiens, Harmonizome dataset GO Biological Process Annotations 2015

Any process that activates or increases the frequency, rate or extent of gliogenesis, the formation of mature glia. (Gene Ontology, GO_0014015)

Link: http://amigo.geneontology.org/amigo/term/GO:0014015
Set type: biological process

Genes (38):
- ASPA (aspartoacylase)
- BIN1 (bridging integrator 1)
- BMP2 (bone morphogenetic protein 2)
- CLCF1 (cardiotrophin like cytokine factor 1)
- CXCR4 (C-X-C motif chemokine receptor 4)
- DICER1 (dicer 1, ribonuclease III)
- ETV5 (ETS variant transcription factor 5)
- GFAP (glial fibrillary acidic protein)
- GSX2 (GS homeobox 2)
- HDAC2 (histone deacetylase 2)
- HES1 (hes family bHLH transcription factor 1)
- ID2 (inhibitor of DNA binding 2)
- IL6ST (interleukin 6 cytokine family signal transducer)
- LIF (LIF interleukin 6 family cytokine)
- LTA (lymphotoxin alpha)
- LYN (LYN proto-oncogene, Src family tyrosine kinase)
- NKX2-2 (NK2 homeobox 2)
- NKX6-1 (NK6 homeobox 1)
- NKX6-2 (NK6 homeobox 2)
- NOTCH1 (notch receptor 1)
- NTF3 (neurotrophin 3)
- OLIG2 (oligodendrocyte transcription factor 2)
- PLAG1 (PLAG1 zinc finger)
- PPARG (peroxisome proliferator activated receptor gamma)
- PRKCH (protein kinase C eta)
- PRKCI (protein kinase C iota)
- PRPF19 (pre-mRNA processing factor 19)
- RELA (RELA proto-oncogene, NF-kB subunit)
- RNF112 (ring finger protein 112)
- SERPINE2 (serpin family E member 2)
- SHH (sonic hedgehog signaling molecule)
- SOX10 (SRY-box transcription factor 10)
- SOX8 (SRY-box transcription factor 8)
- TENM4 (teneurin transmembrane protein 4)
- TLR2 (toll like receptor 2)
- TP73 (tumor protein p73)
- TSPO (translocator protein)
- ZNF488 (zinc finger protein 488)
